Set: against
Species: Homo sapiens
Database: Harmonizome dataset GeneRIF Biological Term Annotations
Set type: biological term
Association: gene-biological term associations from literature-supported statements describing functions of genes
Measurement: association by literature curation

Genes (1655):
A2M, A4GALT, AATF, ABCA1, ABCB1, ABCC1, ABCG1, ABCG2, ABL1, ABO, ACE, ACE2, ACHE, ACKR1, ACP1, ACR, ACY1, ADA, ADAM17, ADAM33, ADAM9, ADAMTS13, ADAMTS4, ADAMTS5, ADGRF5,
ADH1B, ADH1C, ADH4, ADIPOQ, ADM, ADORA1, ADORA2A, ADORA3, ADRA2A, ADRA2B, ADRB1, ADRB2, ADRB3, AFG3L2, AFP, AGER, AGL, AGR2, AGT, AGTR1, AGTRAP, AHR, AHSG, AICDA, AIFM1,
AIM2, AKAP10, AKR1B10, AKR1B15, AKT1, ALAD, ALB, ALCAM, ALDH1A1, ALDH2, ALDH3A1, ALDH3A2, ALDH3B1, ALDH7A1, ALK, ALKBH2, ALKBH5, ALOX12, ALOX15, ALOX5, ALOX5AP, ALPL, AMBP, AMH, AMY2A,
ANAPC11, ANG, ANGPT1, ANGPT2, ANGPTL4, ANK3, ANTXR1, ANTXR2, ANXA1, ANXA2, ANXA5, APEX1, APLNR, APOA1, APOA4, APOA5, APOB, APOBEC3A, APOBEC3C, APOBEC3D, APOBEC3F, APOBEC3G, APOBEC3H, APOC1, APOC3,
APOD, APOE, APOH, APOL1, APP, AQP4, AQP8, AR, AREG, ARHGAP1, ARHGAP24, ARHGAP35, ARHGDIB, ARID3A, ARRB2, ARSA, ATF2, ATF3, ATF4, ATG4A, ATG4B, ATM, ATP13A2, ATP1A2, ATP2A2,
ATP2C1, ATP4A, ATP5ME, ATP6V0C, ATP6V0D1, ATP6V0D2, ATP7A, ATP7B, ATR, AURKA, AURKB, AVP, AVPR2, AXL, AZU1, B2M, BAAT, BACE1, BACH1, BAG5, BAK1, BAX, BBC3, BCAM, BCHE,
BCL2, BCL2A1, BCL2L1, BCL2L11, BCL2L14, BCR, BDKRB2, BDNF, BECN1, BGLAP, BICC1, BID, BIRC2, BIRC3, BIRC5, BIRC6, BIRC7, BLM, BMI1, BMPR2, BNIP3, BPI, BPIFA1, BRAF, BRCA1,
BRCA2, BSG, BST2, BTF3, BTRC, C19orf48P, C3, C4A, C4BPA, C5AR1, CA2, CACUL1, CALCA, CALCOCO2, CALR, CAMK2B, CAMP, CARD8, CASP10, CASP12, CASP2, CASP3, CASP7, CASP8, CASP9,
CASR, CAT, CAV1, CBS, CCAR2, CCDC88A, CCK, CCKAR, CCKBR, CCL1, CCL11, CCL13, CCL17, CCL18, CCL19, CCL2, CCL20, CCL21, CCL22, CCL25, CCL3, CCL3L1, CCL4, CCL5, CCL8,
CCN1, CCN3, CCNA2, CCNB1, CCND1, CCNE1, CCNE2, CCR2, CCR3, CCR5, CCR6, CCR7, CD14, CD160, CD163, CD19, CD1B, CD1C, CD1D, CD200, CD209, CD24, CD244, CD33, CD34,
CD36, CD37, CD38, CD3D, CD3G, CD4, CD40, CD40LG, CD44, CD47, CD53, CD55, CD59, CD70, CD80, CD81, CD86, CDCA8, CDH1, CDH13, CDH2, CDK1, CDK11B, CDK2, CDK5,
CDK5R1, CDKN1A, CDKN1B, CDKN2A, CDKN2B, CDX2, CEACAM1, CEACAM5, CEACAM6, CEBPA, CERK, CERT1, CETP, CFB, CFH, CFHR1, CFHR3, CFI, CFL1, CFLAR, CFP, CFTR, CGA, CGB3, CGB5,
CHAF1A, CHEK1, CHFR, CHGA, CHGB, CHI3L1, CHIT1, CHL1, CHRM1, CHRM2, CHRM3, CHRNA3, CHRNA4, CHRNA5, CHRNB2, CHRNB3, CHRNB4, CIITA, CITED2, CKB, CKM, CLDN1, CLDN3, CLDN4, CLDN5,
CLDN7, CLEC11A, CLEC1B, CLEC7A, CLN8, CLOCK, CLU, CNDP1, CNR1, CNR2, COL17A1, COL18A1, COL1A1, COL4A3, COLEC11, COMP, COMT, COPS5, CP, CPB2, CPT1A, CPT1C, CR1, CR2, CREB1,
CREG1, CRHR1, CRISPLD2, CRP, CRYAA, CRYAB, CRYBB1, CRYGS, CRYZ, CSF1R, CSF2, CSF2RA, CSF3, CSF3R, CSNK2B, CSPG4, CST11, CST3, CST9, CTAG1B, CTAG2, CTCF, CTH, CTLA4, CTNNB1,
CTSD, CTSE, CTSG, CTSK, CTSV, CUL5, CX3CL1, CX3CR1, CXADR, CXCL1, CXCL10, CXCL11, CXCL12, CXCL13, CXCL14, CXCL2, CXCL3, CXCL8, CXCL9, CXCR1, CXCR2, CXCR4, CYBA, CYBB, CYGB,
CYLD, CYP17A1, CYP1A1, CYP1A2, CYP1B1, CYP21A2, CYP27A1, CYP27B1, CYP2A6, CYP2C9, CYP2D6, CYP2E1, CYP2J2, CYP3A7, CYSLTR2, DAXX, DBH, DCK, DDB2, DDIT3, DDOST, DDR2, DDX39A, DDX39B, DEFA1,
DEFA1B, DEFA3, DEFA4, DEFA5, DEFA6, DEFB1, DEFB103A, DEFB103B, DEFB104A, DEFB104B, DEFB105A, DEFB105B, DEFB106A, DEFB106B, DEFB114, DEFB118, DEFB126, DEFB132, DEFB4A, DEFB4B, DGUOK, DHCR24, DHODH, DHRS2, DICER1,
DKK3, DLD, DLK1, DNAJA1, DNAJB11, DNAJC2, DNMT1, DNMT3B, DPP4, DRD2, DRD3, DRD4, DSC3, DSG1, DSG2, DSG3, DSP, DST, DUSP1, DYRK1A, E2F1, E2F3, ECE1, ECI2, EDN1,
EFNA1, EGF, EGFR, EGLN1, EGLN2, EGR1, EIF2A, EIF2AK2, EIF2AK3, EIF3A, EIF4A1, EIF4EBP1, ELANE, ELAVL1, ELOB, ELOC, EMILIN1, EMILIN2, ENO1, ENO3, ENPP1, ENPP2, EPAS1, EPCAM, EPHA2,
EPO, ERAP1, ERBB2, ERBB3, ERCC1, ERCC2, ERCC3, ERCC4, EREG, ESR1, ESR2, ETV6, EXO1, EZH2, F11, F12, F13A1, F13B, F2, F2RL1, F3, F5, F7, F8, F9,
FAAP24, FADD, FANCD2, FAP, FAS, FASLG, FASN, FAU, FCER2, FCGR2A, FCGR2B, FCGR2C, FCGR3A, FCGRT, FCN2, FCN3, FCRL3, FEV, FGB, FGF1, FGF10, FGF19, FGF2, FGF7, FGFR1,
FGFR2, FGFR3, FGFR4, FGG, FHIT, FKBP1B, FLNA, FLT1, FLT3, FLT3LG, FLT4, FN1, FNTB, FOLH1, FOS, FOXM1, FOXO1, FOXO3, FOXP3, FPR2, FRK, FTMT, FTO, FUT2, FUT6,
FXYD1, FXYD3, G3BP1, G6PC1, G6PC2, G6PD, GAB2, GABARAPL2, GABPA, GAD2, GADD45B, GAL, GALP, GAPDH, GAS6, GATA3, GBA1, GBP1, GC, GCG, GCH1, GCKR, GCLC, GCLM, GDAP1,
GDF15, GDNF, GEMIN2, GFAP, GFER, GFI1B, GGA1, GH1, GHRL, GJA1, GJA4, GJB1, GJB2, GLB1, GLO1, GLRX2, GNLY, GP1BA, GPC3, GPC5, GPER1, GPI, GPR65, GPX1, GPX4,
GPX7, GRIK4, GRN, GSK3B, GSR, GSTA1, GSTA2, GSTA4, GSTM1, GSTM3, GSTO1, GSTP1, GSTT1, GTF3C2, GUCY2D, GYPC, H2AZ1, H2BC10, H2BC21, H2BC4, H2BC6, H2BC7, H2BC8, HABP2, HAVCR1,
HAVCR2, HAX1, HBA2, HBB, HBE1, HCRT, HDAC2, HDAC4, HDAC6, HDAC9, HERPUD1, HES1, HFE, HGF, HIF1A, HIF3A, HIPK2, HK2, HK3, HLA-A, HLA-B, HLA-C, HLA-DPA1, HLA-DPB1, HLA-DQA1,
HLA-DQB1, HLA-DRB1, HLA-E, HLA-G, HLTF, HMBOX1, HMGB1, HMMR, HMOX1, HMOX2, HNF1B, HNF4A, HNRNPA2B1, HNRNPU, HP, HPSE, HRG, HSD11B1, HSD11B2, HSD17B2, HSF1, HSP90AA2P, HSP90B1, HSPA12B, HSPA1A,
HSPA1B, HSPA2, HSPA4, HSPA5, HSPA8, HSPA9, HSPB1, HSPB2, HSPB6, HSPB7, HSPB8, HSPBP1, HSPD1, HSPE1, HTN3, HTR2C, HTT, HUWE1, HYOU1, IAPP, ICAM1, ID1, IDDM17, IDH1, IDH2,
IDO1, IFI16, IFIH1, IFIT1, IFIT2, IFITM1, IFITM2, IFITM3, IFNA1, IFNA2, IFNB1, IFNG, IFNL1, IFNL3, IGF1, IGF1R, IGF2BP2, IGFBP3, IGFBP7, IGH, IGLON5, IHH, IKBKE, IKBKG, IL10,
IL10RA, IL10RB, IL11, IL11RA, IL12A, IL12B, IL12RB2, IL13, IL15, IL15RA, IL17A, IL17F, IL18, IL1A, IL1B, IL1R1, IL1RN, IL2, IL20RA, IL21, IL22, IL23A, IL23R, IL26, IL27,
IL2RA, IL3, IL32, IL33, IL37, IL4, IL4R, IL5, IL6, IL7, IL9, ILF3, ILK, IMPACT, INS, INSIG2, INSR, IRAK4, IRF1, IRF2, IRF3, IRF5, IRF9, IRGM, IRS1,
IRS2, IRS3P, ISG15, ISG20, ITGA9, ITGB1, ITGB2, ITGB3, ITLN1, ITPA, IZUMO1, JAK2, JARID2, JMJD6, JUN, KAT2A, KCNA3, KCNH2, KCNJ11, KCNJ5, KCNMB1, KCNQ1, KDM4D, KDR, KEAP1,
KIF2C, KIR2DL1, KIR2DL2, KIR2DL3, KIR2DS1, KIR2DS2, KIR2DS3, KIR3DL1, KIR3DS1, KIRREL2, KIT, KL, KLF15, KLF2, KLF7, KLHDC8B, KLK1, KLK3, KLK4, KLK6, KLRC2, KLRK1, KMT2A, KRAS, KRT17,
KRT18, KRT6A, LALBA, LAMA3, LAMA5, LAMB3, LAMC1, LAMC2, LAMP1, LAMP2, LAMTOR5, LBP, LCAT, LCK, LCN2, LCP1, LDLR, LEAP2, LEP, LEPR, LGALS3, LGALS9, LHCGR, LHX4, LILRB1,
LILRB2, LILRB4, LINGO1, LIPC, LIPE, LMAN1, LMNA, LMNB1, LMO2, LONP1, LPL, LPO, LRP2, LRP4, LRP6, LRRC7, LRRK2, LTA, LTF, LUM, LY96, MAGEA1, MAGEA6, MAGEC2, MAOA,
MAP1LC3C, MAP3K1, MAP3K5, MAP3K7, MAPK1, MAPK11, MAPK12, MAPK14, MAPK3, MAPK8, MAPK9, MAPKAPK2, MAPT, MARCHF5, MARCO, MAS1, MASP2, MAT2B, MBL1P, MBL2, MC1R, MC4R, MCAM, MCL1, MCOLN1,
MCTS1, MCU, MDM2, MECP2, MEF2A, MELK, MEN1, MET, METAP1, MFN2, MGAT2, MGMT, MGST1, MICA, MICB, MIF, MIR106B, MIR122, MIR125A, MIR130B, MIR132, MIR135B, MIR138-2, MIR140, MIR145,
MIR155, MIR17, MIR181A2, MIR182, MIR196A2, MIR200B, MIR200C, MIR204, MIR205, MIR21, MIR221, MIR222, MIR23A, MIR27A, MIR2909, MIR29A, MIR34A, MIR494, MIR503, MIR551B, MLH1, MLLT3, MMD, MME, MMP1,
MMP11, MMP13, MMP14, MMP2, MMP28, MMP7, MMP8, MMP9, MOG, MPG, MPL, MPO, MRE11, MS4A1, MSMB, MSRA, MSRB1, MSRB3, MT2A, MT3, MTHFR, MTOR, MTRNR2L1, MTRNR2L10, MTRNR2L2,
MTRNR2L3, MTRNR2L4, MTRNR2L5, MTRNR2L6, MTRNR2L7, MTRNR2L8, MTRNR2L9, MTRR, MTSS1, MTTP, MUC1, MUC16, MUC2, MUC4, MUC5AC, MUC6, MUC7, MUTYH, MVP, MX1, MYC, MYCN, MYD88, MYH2, MYH9,
MYO18A, MYO5B, MYOC, MYPN, NAIP, NAMPT, NAPEPLD, NAPRT, NAT1, NAT2, NAXE, NBN, NCAM1, NCF1, NECTIN1, NEDD4, NEDD8, NEFL, NEFM, NEK2, NEWENTRY, NFAT5, NFE2L2, NFKB1, NFKB2,
NFKBIL1, NGB, NGF, NHERF1, NHLRC1, NISCH, NLRC4, NLRP3, NLRP5, NLRX1, NME1, NMU, NOD1, NOD2, NOL3, NOS1, NOS2, NOS3, NOTCH1, NOTCH3, NOTCH4, NOX1, NOX4, NPC1, NPC2,
NPEPPS, NPFFR2, NPM1, NPPA, NPPB, NPY, NQO1, NR1D1, NR1H3, NR1H4, NR1I2, NR3C1, NR3C2, NR4A2, NR5A1, NRG1, NT5C2, NT5DC1, NT5E, NTN1, NTRK2, NTS, NUCB2, NUDCD1, NUDT1,
NUDT15, NUDT18, NUDT5, NUMB, NXNL1, OAS1, OAS3, ODC1, OGG1, OIT3, OLFM4, OLR1, OPA1, OPRM1, OPTN, ORM1, OXR1, P2RX7, P2RY2, PABPC1, PAFAH1B2, PAFAH2, PAG1, PAK1, PARK16,
PARK7, PARP1, PAWR, PAX2, PAX9, PCA3, PCBP1, PCSK6, PCSK9, PDCD1, PDE3B, PDE5A, PDF, PDGFA, PDGFB, PDGFC, PDGFRA, PDGFRB, PDHA1, PDIA2, PDIA3, PDPN, PDZD2, PECAM1, PER1,
PF4, PGC, PGF, PGR, PHB1, PI3, PIK3C3, PIK3CA, PIK3CG, PIK3R2, PIM1, PIN1, PINK1, PKD2, PKLR, PKM, PLA2G10, PLA2G2A, PLA2G5, PLA2G7, PLA2R1, PLAT, PLAU, PLAUR, PLCB3,
PLIN2, PLIN3, PLK1, PLOD2, PMAIP1, PML, PMP22, POLH, POLL, POLM, POMC, PON1, PON2, PON3, POSTN, POU1F1, PPARA, PPARD, PPARG, PPARGC1A, PPARGC1B, PPBP, PPIA, PPIB, PPP1R13L,
PPP1R14C, PPP2CA, PPP3R1, PRAME, PRDX1, PRDX2, PRDX3, PRDX4, PRDX5, PRDX6, PRG2, PRG4, PRKAA1, PRKACA, PRKCB, PRKCD, PRKCE, PRKCZ, PRKG1, PRKN, PRL, PRM1, PRNP, PROC, PROCR,
PRODH, PROX1, PROZ, PRSS1, PRSS2, PRSS8, PRTN3, PSAP, PSCA, PSEN1, PSIP1, PSMB5, PSMB8, PTEN, PTGDS, PTGER4, PTGIS, PTGS2, PTH1R, PTK2, PTK2B, PTMA, PTPA, PTPN1, PTPN11,
PTPN22, PTPRN, PTX3, PVALB, PYY, RAB11A, RAB3A, RAC1, RAD23B, RAF1, RALA, RANBP2, RAPGEF3, RARA, RARRES2, RASA1, RASSF1, RASSF5, RB1, RBFOX2, RBMXP1, RBP3, RCAN1, RDH12, REG1A,
REG1B, REG3A, REG3G, REG4, REL, RELA, RELB, REN, RETN, RFX1, RGS5, RGS7BP, RHOA, RHOB, RICTOR, RIGI, RIPK1, RIPK2, RNASE2, RNASE3, RNASE6, RNASE7, RNASE8, RNASEL, RNLS,
RNR2, RO60, ROCK1, ROPN1, RORC, RPA1, RPLP0, RPLP1, RPLP2, RPS3, RPS6, RPS6KA2, RPS6KB1, RPSA, RPTOR, RSPO1, RTN4, RUBCN, RXFP1, RXRA, S100A8, S100A9, SAA1, SAMD9, SAMHD1,
SATB2, SAV1, SCARB1, SCD, SCFV, SCG2, SCG3, SCGB1A1, SCN5A, SCP2, SDHA, SECISBP2, SELE, SELENOH, SELENON, SELENOP, SELENOS, SEMA3C, SEPTIN5, SERPINA1, SERPINA12, SERPINA3, SERPINB2, SERPINB4, SERPINB9,
SERPIND1, SERPINE1, SERPINE2, SERPINF1, SERPING1, SESN2, SFTPA1, SFTPB, SFTPC, SFTPD, SGK1, SGMS1, SGTA, SH2D1A, SH2D1B, SHC1, SHH, SIGMAR1, SIRT1, SIRT2, SIRT3, SIRT4, SIVA1, SKIL, SLC10A2,
SLC11A1, SLC11A2, SLC12A3, SLC15A1, SLC17A6, SLC17A7, SLC18A2, SLC19A1, SLC1A1, SLC1A2, SLC25A15, SLC25A27, SLC26A3, SLC28A3, SLC29A1, SLC2A1, SLC2A3, SLC2A4, SLC30A10, SLC30A8, SLC31A1, SLC32A1, SLC39A8, SLC3A2, SLC4A1,
SLC5A1, SLC6A3, SLC6A4, SLC6A6, SLC7A11, SLC7A5, SLC9A1, SLIT2, SLPI, SMAD1, SMG1, SNCA, SNCAIP, SNCB, SNIP1, SNRNP70, SOCS1, SOCS3, SOD1, SOD2, SOD3, SPAG11B, SPAG16, SPAG4, SPAG9,
SPDYA, SPINK9, SPN, SPON2, SPP1, SPRTN, SPTB, SRC, SRD5A1, SREBF1, SRF, SRGN, SRSF3, SSTR2, SSX2, ST3GAL4, ST6GAL1, ST8SIA1, STAT1, STAT3, STAT5A, STAT6, STATH, STEAP1, STING1,
STK11, STK4, STRADB, STUB1, SUGT1, SULT1A1, SUMO1, SYK, SYN3, SYT11, SYVN1, TAC1, TARDBP, TARP, TBC1D7, TBX21, TBXA2R, TBXAS1, TDRD7, TEK, TERC, TERT, TFAM, TFAP2B, TFCP2,
TFF2, TFF3, TFPI, TG, TGFA, TGFB1, TGFB2, TGFB3, TGFBR1, TGFBRAP1, TGM2, TGM6, TH, THBD, THBS1, THBS2, THOP1, THPO, TIA1, TIAM1, TICAM1, TIGAR, TIMD4, TIMM17B, TIMP1,
TIMP2, TIMP3, TIMP4, TIRAP, TK1, TKT, TKTL1, TLK1, TLN1, TLR2, TLR3, TLR4, TLR5, TLR7, TLR8, TLR9, TM6SF2, TMEM106B, TMEM109, TMEM161A, TMPRSS6, TNF, TNFAIP3, TNFRSF10A, TNFRSF10B,
TNFRSF11A, TNFRSF11B, TNFRSF14, TNFRSF1A, TNFRSF6B, TNFRSF9, TNFSF10, TNFSF11, TNFSF13B, TNFSF14, TNFSF15, TNK2, TNNT2, TOP2A, TOP3B, TOR1A, TOR2A, TP53, TP63, TP73, TPH1, TPH2, TPO, TPPP, TRAF3,
TRAF5, TRAF6, TRAP1, TRAPPC9, TRAV4, TRD, TRDMT1, TRDV2, TREM1, TREML1, TREML2, TRG, TRGV9, TRIB2, TRIB3, TRIM25, TRIM32, TRIM5, TRPC3, TRPC6, TRPM2, TSHR, TSLP, TSPAN1, TSPO,
TTR, TTTY4, TUBA1A, TUBB, TUBB1, TWIST1, TXLNA, TXN, TXN2, TXNDC12, TXNIP, TXNRD1, TYMP, TYMS, UBB, UBD, UBE3C, UBXN11, UCHL1, UCP2, UCP3, UGT1A1, UGT2B10, UGT2B17, UGT2B28,
ULBP1, ULBP3, UMOD, UROD, USP13, USP19, USP21, USP46, USP9X, UXT, VCAM1, VDR, VEGFA, VGF, VHL, VIM, VIP, VIPR2, VKORC1, VLDLR, VPS35, VPS41, VSNL1, VWA2, VWF,
WEE1, WFDC2, WFS1, WNT1, WNT3A, WRN, WT1, WWOX, XAGE1B, XBP1, XCL1, XCR1, XDH, XIAP, XPC, XRCC1, XRCC3, XRCC5, XRCC6, XRN2, YBX1, YWHAE, YWHAQ, ZBTB7B, ZC3H12A,
ZC3HAV1, ZCRB1, ZFAND2B, ZFP36, ZNF689
